Organism: Mus musculus
Source: miEAA, MNDR mature

microRNAs (1):
- mmu-miR-122-5p

microRNA set: hepatitis C
